Organism: Candida parapsilosis CDC317
Source: Gene Ontology annotations
Aspect: biological process
Evidence codes: IEA electronic annotation

Genes annotated directly (1):
- CPAR2_301490 (N-terminal protein methyltransferase): acts upstream of or within, IEA

GO term: N-terminal protein amino acid methylation
The methylation of the N-terminal amino acid of a protein.
Identifier: GO:0006480
Parent terms: is a protein methylation; is a N-terminal protein amino acid modification
